microRNA set: positive regulation of protein catabolic process in the vacuole (GO:1904352)
Species: Mus musculus
Database: miEAA, GO Annotations indirect mature

microRNAs (2):
- mmu-miR-301b-3p
- mmu-miR-541-5p
